Signature: Lymphoma_Wouters07_81genes
Species: Homo sapiens
Database: GeneSigDB
Description: Table 2b. Genes differentially downregulated in GEP cluster #4 AML cases with silenced CEBPA compared to GEP cluster #4 cases with CEBPA mutation.
Tissue: Lymphoma
Study organism: Human
Platform: affy_U133A
Source paper: PMID 17671232, TableS2b1

Genes (70):
- AC009093.1
- ADRB2 (adrenoceptor beta 2)
- ADRM1 (ADRM1 26S proteasome ubiquitin receptor)
- ANXA7 (annexin A7)
- ASAH1 (N-acylsphingosine amidohydrolase 1)
- ATP5PO (ATP synthase peripheral stalk subunit OSCP)
- ATP6V0E1 (ATPase H+ transporting V0 subunit e1)
- B3GALNT1 (beta-1,3-N-acetylgalactosaminyltransferase 1 (Globoside blood group))
- CDK14 (cyclin dependent kinase 14)
- CEBPA (CCAAT enhancer binding protein alpha)
- COMMD8 (COMM domain containing 8)
- COPS3 (COP9 signalosome subunit 3)
- COX5B (cytochrome c oxidase subunit 5B)
- COXFA4 (cytochrome c oxidase associated subunit FA4)
- CTSS (cathepsin S)
- CYB5R1 (cytochrome b5 reductase 1)
- CYBA (cytochrome b-245 alpha chain)
- CYTIP (cytohesin 1 interacting protein)
- DHRS3 (dehydrogenase/reductase 3)
- DYSF (dysferlin)
- ERP29 (endoplasmic reticulum protein 29)
- EVI2B (ecotropic viral integration site 2B)
- FUT4 (fucosyltransferase 4)
- GALC (galactosylceramidase)
- GALNT11 (polypeptide N-acetylgalactosaminyltransferase 11)
- GM2A (ganglioside GM2 activator)
- GSTK1 (glutathione S-transferase kappa 1)
- GSTO1 (glutathione S-transferase omega 1)
- GYPC (glycophorin C (Gerbich blood group))
- H2BC6 (H2B clustered histone 6)
- HEBP1 (heme binding protein 1)
- HLA-DMB (major histocompatibility complex, class II, DM beta)
- HLA-DRA (major histocompatibility complex, class II, DR alpha)
- HSD17B11 (hydroxysteroid 17-beta dehydrogenase 11)
- HTATIP2 (HIV-1 Tat interactive protein 2)
- LAMP5 (lysosome associated membrane protein 5)
- LXN (latexin)
- LYZ (lysozyme)
- MAP2K3 (mitogen-activated protein kinase kinase 3)
- MPV17 (mitochondrial inner membrane protein MPV17)
- PGK1 (phosphoglycerate kinase 1)
- PLD1 (phospholipase D1)
- PLIN2 (perilipin 2)
- PRDM2 (PR/SET domain 2)
- PTH2R (parathyroid hormone 2 receptor)
- PTPN18 (protein tyrosine phosphatase non-receptor type 18)
- RHBDF2 (rhomboid 5 homolog 2)
- RNF130 (ring finger protein 130)
- ROGDI (rogdi atypical leucine zipper)
- RP1-99E18.2
- RP11-118B22.3
- RP11-277L2.2
- RP11-404K5.1
- RP13-258O15.1
- RPL31 (ribosomal protein L31)
- RPS21 (ribosomal protein S21)
- RRAGB (Ras related GTP binding B)
- SAT1 (spermidine/spermine N1-acetyltransferase 1)
- SCCPDH (saccharopine dehydrogenase (putative))
- SKAP2 (src kinase associated phosphoprotein 2)
- SLC2A1 (solute carrier family 2 member 1)
- SLC31A2 (solute carrier family 31 member 2)
- SP140 (SP140 nuclear body protein)
- SRGN (serglycin)
- ST7 (suppression of tumorigenicity 7)
- TLR2 (toll like receptor 2)
- TYROBP (transmembrane immune signaling adaptor TYROBP)
- UFC1 (ubiquitin-fold modifier conjugating enzyme 1)
- XK (X-linked Kx blood group antigen, Kell and VPS13A binding protein)
- ZNF185 (zinc finger protein 185 with LIM domain)
